Disease: Camurati-Engelmann disease 2
Species: Xenopus tropicalis
Database: Alliance of Genome Resources disease annotations
Description: An osteosclerosis characterized by progressive diaphyseal dysplasia, associated with a waddling gait, muscle weakness, and severe leg pain that has material basis in heterozygous mutation in the TGFB2 gene on chromosome 1q41.
Identifier: DOID:0061230
Synonyms: CAEND2; Camurati-Engelmann disease, type 2; Camurati-Engelmann disease, type II; progressive diaphyseal dysplasia with striations of the bones
Parent terms: is a autosomal dominant disease; is a Camurati-Engelmann disease
Evidence codes: IEA electronic annotation

Associated genes (1):
- tgfb2 (transforming growth factor beta 2): implicated via orthology, IEA based on TGFB2 (Hsa)
